ZNF70 (zinc finger protein 70)
Homo sapiens, ChEA3 tissue library, muscle

Content: genes co-expressed with the factor in samples of this tissue

Co-expressed genes (300):
SPN, ZNF506, SPIB, ZNF891, SLC35E3, CHST12, SH2D3A, ZNF713, ZNF26, NANOG, LRRC57, ZNF440, HCAR1, RP11-111M22.2, ZNF674, ZNF101, HINFP, ZBTB8B, PLPP2, CATSPERG, ZNF793, FAM227A, ZBTB25, C2orf92, ZNF383,
PPP5D1P, ZNF527, CA5A, ZNF429, TCF23, ZNF445, SPP2, LRRC74B, IL12RB1, GABPB2, HYKK, ZNF430, MYO15A, CYP4F8, MRPS17P1, C2orf81, SCLY, RPS6KA5, ZC3H12D, ZNF431, ZNF347, TSLIG3C, CTCFL, CNR2, SHPRH,
CYP1A2, NCMAP, CAPS, NPFFR1, ZNF483, MTO1, KIR3DX1, MORN3, GPALPP1, CATSPER2, RP11-307A17.2, TSPAN10, PEX26, SFXN2, SSTR2, RP11-58E21.1, SAG, PDZD7, C15orf40, CFAP74, KIF6, ZNF8, MCF2L2, ZNF264, SGK3,
RP1-76C18.1, CACNA1A, ZBTB8A, LY9, RNFT2, SPIRE2, ZNF382, ZNF665, RBM28, CFAP221, PCDHB1, CCL22, IKZF3, ZNF791, FUT2, CHST6, FAM221A, XPNPEP3, SLC4A5, UGT1A1, TMEM192, SCART1, DNAAF1, TAF8, TMEM236,
SLC27A5, FBXL20, RP11-586D19.1, ZNF169, YWHAQP5, ZNF549, ZNF554, CLN3, ZNF774, BCAS4, RP1L1, USP8, DISP2, LINC02898, SLC60A2, GRM6, AGO3, SACK1F, LAT2, SLC52A1, METTL2B, RP5-1000K24.2, NWD1, SLFN12L, OR7D2,
MARVELD3, RASEF, TRIM73, ZNF493, CASP10, P2RX5-TAX1BP3, ZFP14, SEC14L6, LINC02210, CRYBB2P1, RP11-47I22.4, VPS53, CCR4, HELB, RP11-124L9.2, VWA5B1, ZNF675, LRRTM4, ZNF7, RP11-551L14.4, RP11-9J18.1, NOPCHAP1, CDC20B, RPAP2, RP11-386I23.1,
ZNF814, PDE12, ATP9B, PIGL, NIBAN3, CYP3A5, RP11-455G16.1, LYPD5, AP3B2, ZNF557, CDKL5, GOLGA8R, LRCH3, RILPL2, CCDC198, CRX, CCDC30, GPLD1, AC156455.2, SLC5A5, ABCC9, LRIG2, HTRA4, GFI1B, ZNF546,
MEIOC, CSPG4P12, ZNF562, PAAF1, MPLKIP, PLEKHD1, CYB5R5, RP11-44F14.1, GSTO2, ACBD7, COL28A1, RNF125, HAMP, PDE6A, MACROD2, C2CD3, DLEU1, SCAI, F2RL3, RP11-10O17.1, IDO2, OLA1P3, AC110926.4, LAIR1, PKD1L2,
BORCS8, RP11-169L17.3, SLC22A20P, GFOD2, MYCBPAP, GPR37L1, STRC, ZKSCAN3, METTL8, ZNF426, ANKS4B, FRRS1L, SLC14A2, NLRP12, PROM2, ZNF225, USP49, SLC37A2, C12orf76, ADAMTSL3, SNX29P2, CTD-2206N4.4, AC008072.1, TTC7B, HAP1,
BCL2L14, UPB1, FAM228B, GTF2IP7, MAPKAPK5, CFAP97D1, C4BPB, EFCAB3, AC073065.3, ADGRF1, SZT2, WHAMMP3, ERVW-1, KIN, PTPN7, MSANTD1, POU5F2, FRK, INPP5B, SANBR, NR5A2, WDR31, ATXN3, ZNF716, SPATA6L,
YIPF4, CCDC125, KIAA2012, BCAS3, ALG9, FSIP2, PSD4, TCEANC2, ATP6V0A2, RDH16, CCDC144CP, SLC6A20, RP11-15G8.1, CTC-281F24.3, PXMP4, GPR82, FBXL18, LA16C-431H6.6, SLC26A8, SFT2D2, SLC25A16, GALR1, KIAA1328, RP11-526A4.1, HLA-DQA1,
NEK5, LCLAT1, ZNF490, CTB-134H23.3, CCDC144BP, TCAF2, CEACAM22P, ZNF660, GLB1L3, ZNF765, MLANA, SMAD2, ZNF200, CA6, ALG11, ITK, CTD-2521M24.4, MOGAT3, TPH2, CREG2, IZUMO1, RP5-1063M23.3, TSEN2, PINLYP, AL354822.1
